# Spinocerebellar tract disease in lower limbs

Organism: Homo sapiens
Source: Human Phenotype Ontology gene annotations

Genes with this phenotype in their diseases (1):
- MAN2B1 (mannosidase alpha class 2B member 1): alpha-mannosidosis (OMIM:248500)

Identifier: HP:0007232
Parent terms: is a Spinocerebellar tract degeneration
